Organism: Homo sapiens
Source: Rat Genome Database disease ontology annotations
Evidence codes: IDA direct assay; IEP expression pattern; ISO sequence orthology

Genes annotated directly (4):
- CLEC4M (C-type lectin domain family 4 member M): ISO PMID:18981244
- KRT18 (keratin 18): disease progression, IEP PMID:21357724
- MIR146A (microRNA 146a): ISO PMID:25051829; ISO PMID:25116007; ISO PMID:27780686
- SERPINF1 (serpin family F member 1): IDA PMID:9038736

Disease: hepatosplenic schistosomiasis
Hepatosplenic schistosomiasis refers to the major complication of chronic infection with Schistosoma mansoni, S japonicum and S mekongi, schistosomal portal hypertension. It is usually associated with enlargement of the liver and spleen, and reversible hepatosplenomegaly may occur in early infections. It is a chronic complication, which develops as a consequence of inflammatory response.
Identifier: DOID:9006550
Synonyms: HSS
Parent terms: is a schistosomiasis; is a splenic disease; is a Parasitic Liver Diseases
